Disease: complex cortical dysplasia with other brain malformations 7
Species: Rattus norvegicus
Database: Alliance of Genome Resources disease annotations
Description: A complex cortical dysplasia with other brain malformations that is characterized by abnormalities in coritcal brain development that has material basis in autosomal dominant inheritance of heterozygous mutation in the tubulin beta 2B class IIb (TUBB2B) gene on chromosome 6p25.
Identifier: DOID:0090132
Synonyms: CDCBM7; PMGYSA; polymicrogyria due to TUBB2B mutation; polymicrogyria, symmetric or asymmetric; TUBB2B-RELATED CORTICAL MALFORMATION
Parent terms: is a autosomal dominant disease; is a complex cortical dysplasia with other brain malformations
Evidence codes: IEA electronic annotation

Associated genes (9):
- Tubb1 (tubulin, beta 1 class VI): implicated via orthology, IEA based on TUB2 (Sce)
- Tubb3 (tubulin, beta 3 class III): implicated via orthology, IEA based on TUB2 (Sce)
- Tubb6 (tubulin, beta 6 class V): implicated via orthology, IEA based on TUB2 (Sce)
- Tubb5 (tubulin, beta 5 class I): implicated via orthology, IEA based on TUB2 (Sce)
- Tubb4b (tubulin, beta 4B class IVb): implicated via orthology, IEA based on TUB2 (Sce)
- Tubb4a (tubulin, beta 4A class IVa): implicated via orthology, IEA based on TUB2 (Sce)
- Tubb2b (tubulin, beta 2B class IIb): implicated via orthology, IEA based on TUB2 (Sce), TUBB2B (Hsa), Tubb2b (Mmu)
- Tubb2a (tubulin, beta 2A class IIa): implicated via orthology, IEA based on TUB2 (Sce)
- Tuba8 (tubulin, alpha 8): implicated via orthology, IEA based on Tuba8 (Mmu)
